Organism: Caenorhabditis elegans
Source: Alliance of Genome Resources disease annotations
Evidence codes: IEA electronic annotation

Associated genes (36):
- bir-1 (Chromosomal passenger complex protein bir-1): implicated via orthology, IEA based on Birc5 (Rno)
- bir-2 (Baculoviral IAP repeat-containing protein bir-2): implicated via orthology, IEA based on Birc5 (Rno)
- ced-9 (Apoptosis regulator ced-9): marker via orthology, IEA based on BCL2 (Hsa) | implicated via orthology, IEA based on Bcl2 (Rno), Bcl2l1 (Rno)
- cyp-29A3 (Cytochrome P450): implicated via orthology, IEA based on Cyp19a1 (Rno)
- cyp-29A4 (Cytochrome P450): marker via orthology, IEA based on CYP19A1 (Hsa)
- egl-15 (Myoblast growth factor receptor egl-15;receptor protein-tyrosine kinase): marker via orthology, IEA based on FGFR2 (Hsa)
- egrh-1 (Early growth response factor homolog 1): marker via orthology, IEA based on Egr1 (Rno)
- egrh-2 (C2H2-type domain-containing protein): marker via orthology, IEA based on Egr1 (Rno)
- hda-1 (Histone deacetylase 1): marker via orthology, IEA based on Hdac2 (Rno)
- hda-2 (Putative histone deacetylase 2): implicated via orthology, IEA based on Hdac3 (Mmu)
- hda-3 (Histone deacetylase): marker via orthology, IEA based on Hdac2 (Rno)
- hmp-2 (Armadillo/beta-catenin-like repeat protein;Beta-catenin-like protein hmp-2): marker via orthology, IEA based on CTNNB1 (Hsa)
- K03B8.6 (uncharacterized protein): marker via orthology, IEA based on Mmp9 (Rno)
- kin-32 (Inactive tyrosine-protein kinase kin-32): marker via orthology, IEA based on PTK2 (Hsa)
- let-60 (Ras protein let-60): implicated via orthology, IEA based on Kras (Mmu)
- mes-2 (Histone-lysine N-methyltransferase mes-2): implicated via orthology, IEA based on Ezh2 (Rno)
- plk-1 (Serine/threonine-protein kinase plk-1): marker via orthology, IEA based on PLK1 (Hsa)
- plk-2 (Serine/threonine-protein kinase plk-2): marker via orthology, IEA based on PLK1 (Hsa)
- plk-3 (Serine/threonine-protein kinase plk-3): marker via orthology, IEA based on PLK1 (Hsa)
- ptpn-22 (Protein-tyrosine-phosphatase): implicated via orthology, IEA based on PTPN22 (Hsa)
- rnt-1 (Runt-related transcription factor rnt-1): marker via orthology, IEA based on Runx1 (Rno)
- scav-1 (SCAVenger receptor (CD36 family) related): marker via orthology, IEA based on CD36 (Hsa)
- scav-2 (SCAVenger receptor (CD36 family) related): marker via orthology, IEA based on CD36 (Hsa)
- scav-3 (Sensory neuron membrane protein 2): marker via orthology, IEA based on CD36 (Hsa)
- scav-4 (SCAVenger receptor (CD36 family) related): marker via orthology, IEA based on CD36 (Hsa)
- scav-5 (SCAVenger receptor (CD36 family) related): marker via orthology, IEA based on CD36 (Hsa)
- scav-6 (SCAVenger receptor (CD36 family) related): marker via orthology, IEA based on CD36 (Hsa)
- src-2 (Tyrosine protein-kinase src-2): marker via orthology, IEA based on Lyn (Rno)
- vav-1 (Protein vav;Protein vav-1): marker via orthology, IEA based on Vav1 (Rno)
- ver-1 (Protein ver-1): marker via orthology, IEA based on Kdr (Rno)
- ver-3 (Tyrosine-protein kinase receptor ver-3): marker via orthology, IEA based on Kdr (Rno)
- ver-4 (Tyrosine-protein kinase receptor ver-4): marker via orthology, IEA based on Kdr (Rno)
- ZK154.4 (uncharacterized protein): marker via orthology, IEA based on EBAG9 (Hsa)
- zmp-2 (Matrix metalloproteinase-B): marker via orthology, IEA based on Mmp9 (Rno)
- zmp-3 (Matrix metalloproteinase-C): marker via orthology, IEA based on Mmp9 (Rno)
- zmp-5 (Peptidase metallopeptidase domain-containing protein): marker via orthology, IEA based on Mmp2 (Rno)

Further genes annotated to more specific terms (102):
C36B7.2, enol-1, cah-5, exo-3, ugt-61, cht-1, chil-18, sem-5, par-4, rme-2, unc-16, chil-24, ceh-24, F49B2.6, atm-1, rnr-2, msh-2, gpx-5, chil-8, cyb-1, glp-1, lin-12, tsp-6, age-1, tsp-5,
msh-6, let-23, gsk-3, let-526, tsp-8, coh-1, chil-15, chil-17, ssu-1, cyb-2.1, sftb-1, eftu-2, timp-1, dbl-1, ugt-42, lin-45, sma-2, C54G4.4, cwn-2, daf-16, cki-1, par-5, F59F5.3, apr-1, ftt-2,
bag-1, ugt-40, scc-1, cki-2, cwn-1, pgm-1, mre-11, mcm-4, sma-4, cdc-25.3, cdc-25.1, let-756, ccm-3, pkc-2, chil-23, ugt-37, plr-1, ugt-52, gpx-3, gei-8, ugt-62, rsf-1, cdc-25.4, mpk-1, mlh-1,
aap-1, chk-2, daf-18, cri-2, pold-1, ugt-39, cdc-25.2, T15B7.1, tsg-101, gpx-4, chil-2, chil-13, tag-68, chil-11, ugt-41, tes-1, zmp-6, pole-1, cyb-2.2, ost-1, akt-2, jun-1, cye-1, chkr-2, akt-1,
cua-1, air-2

Disease: endometriosis
A female reproductive system disease characterized by the growth of endometrial tissue outside the uterine body.
Identifier: DOID:289
Synonyms: ENDO1; endometrioma; endometriomas; endometrioses
Parent terms: is a female reproductive system disease
Child terms with annotated genes: endosalpingiosis (1); endometrial cancer (118)
